Organism: Homo sapiens
Source: Enrichr library Cancer Cell Line Encyclopedia
Set type: genes highly expressed in a cancer cell line relative to other lines
Resource: https://portals.broadinstitute.org/ccle/home

Genes (120):
- MARCHF3
- ADAM5 (ADAM metallopeptidase domain 5 (pseudogene))
- ADAMTS6 (ADAM metallopeptidase with thrombospondin type 1 motif 6)
- ADAMTSL1 (ADAMTS like 1)
- ADGRG4 (adhesion G protein-coupled receptor G4)
- ADGRL4 (adhesion G protein-coupled receptor L4)
- AOX1 (aldehyde oxidase 1)
- BAALC (BAALC binder of MAP3K1 and KLF4)
- BABAM2 (BRISC and BRCA1 A complex member 2)
- BLK (BLK proto-oncogene, Src family tyrosine kinase)
- BNC2 (basonuclin zinc finger protein 2)
- C1QL1 (complement C1q like 1)
- C20orf203 (chromosome 20 open reading frame 203)
- C8B (complement C8 beta chain)
- CA9 (carbonic anhydrase 9)
- CCDC70 (coiled-coil domain containing 70)
- CCIN (calicin)
- CCN5 (cellular communication network factor 5)
- CDH24 (cadherin 24)
- CDKN2A-AS1 (CDKN2A antisense RNA 1)
- CFAP58 (cilia and flagella associated protein 58)
- CHRDL1 (chordin like 1)
- CNEP1R1 (CTD nuclear envelope phosphatase 1 regulatory subunit 1)
- COLEC10 (collectin subfamily member 10)
- CORO2B (coronin 2B)
- CPA4 (carboxypeptidase A4)
- CSF2 (colony stimulating factor 2)
- CTAGE11P (CTAGE family member 11, pseudogene)
- CYLD (CYLD lysine 63 deubiquitinase)
- CYRIA (CYFIP related Rac1 interactor A)
- EGFLAM-AS2 (EGFLAM antisense RNA 2)
- FAM169BP (family with sequence similarity 169 member B, pseudogene)
- FIGN (fidgetin, microtubule severing factor)
- FLG (filaggrin)
- FOXN3-AS2 (FOXN3 antisense RNA 2)
- FOXS1 (forkhead box S1)
- FPR1 (formyl peptide receptor 1)
- FRMD7 (FERM domain containing 7)
- GAS2L2 (growth arrest specific 2 like 2)
- GFRA1 (GDNF family receptor alpha 1)
- GJB4 (gap junction protein beta 4)
- GML (glycosylphosphatidylinositol anchored molecule like)
- HLF (HLF transcription factor, PAR bZIP family member)
- HTR4 (5-hydroxytryptamine receptor 4)
- IL1RAPL1 (interleukin 1 receptor accessory protein like 1)
- KCNIP1 (potassium voltage-gated channel interacting protein 1)
- KCNV2 (potassium voltage-gated channel modifier subfamily V member 2)
- KCTD4 (potassium channel tetramerization domain containing 4)
- KIF13A (kinesin family member 13A)
- KRT76 (keratin 76)
- LHCGR (luteinizing hormone/choriogonadotropin receptor)
- LINC01553 (long independently transcribed non-coding RNA 1553)
- LMX1A (LIM homeobox transcription factor 1 alpha)
- LOC100128374
- LOC100128554
- LOC100129427
- LOC100505716
- LOC100505750
- LOC100505890
- LOC100506216
- LOC100506397
- LOC100506527
- LOC100507065
- LOC100507173
- LOC100507443 (uncharacterized LOC100507443)
- LOC284933
- LOC285593
- LOC286135
- LOC338588
- LOC400891
- LOC647589
- LOC729059
- LOXL3 (lysyl oxidase like 3)
- MAP1LC3C (microtubule associated protein 1 light chain 3 gamma)
- MC2R (melanocortin 2 receptor)
- MEDAG (mesenteric estrogen dependent adipogenesis)
- MGC15705
- MOK (MOK protein kinase)
- NAV2-AS4 (NAV2 antisense RNA 4)
- NPHS2 (NPHS2 stomatin family member, podocin)
- NTNG1 (netrin G1)
- OR10A5 (olfactory receptor family 10 subfamily A member 5)
- OR2L1P (olfactory receptor family 2 subfamily L member 1 pseudogene)
- OR5P2 (olfactory receptor family 5 subfamily P member 2)
- OR6A2 (olfactory receptor family 6 subfamily A member 2)
- PAX8 (paired box 8)
- PDCD1LG2 (programmed cell death 1 ligand 2)
- PDE10A (phosphodiesterase 10A)
- PICSAR (P38 inhibited cutaneous squamous cell carcinoma associated lincRNA)
- PKD1L1-AS1 (PKD1L1 antisense RNA 1)
- POTEKP (POTE ankyrin domain family member K, pseudogene)
- PPBPP2 (pro-platelet basic protein pseudogene 2)
- PSG1 (pregnancy specific beta-1-glycoprotein 1)
- PTPRB (protein tyrosine phosphatase receptor type B)
- RASD2 (RASD family member 2)
- REXO6P (RNA exonuclease 6, pseudogene)
- RGSL1 (regulator of G protein signaling like 1)
- RSPRY1 (ring finger and SPRY domain containing 1)
- RTL3 (retrotransposon Gag like 3)
- SEC22B (SEC22 homolog B, vesicle trafficking protein)
- SLC4A4 (solute carrier family 4 member 4)
- SLC6A17 (solute carrier family 6 member 17)
- SNORA71B (small nucleolar RNA, H/ACA box 71B)
- SORCS2 (sortilin related VPS10 domain containing receptor 2)
- SPACA7 (sperm acrosome associated 7)
- SSTR3 (somatostatin receptor 3)
- SYNDIG1 (synapse differentiation inducing 1)
- TAS2R39 (taste 2 receptor member 39)
- TBX15 (T-box transcription factor 15)
- TLN2 (talin 2)
- TMPRSS15 (transmembrane serine protease 15)
- TNFRSF9 (TNF receptor superfamily member 9)
- TRAV27 (T cell receptor alpha variable 27)
- TRIML1 (tripartite motif family like 1)
- TSPAN18 (tetraspanin 18)
- UBQLN3 (ubiquilin 3)
- USB1 (U6 snRNA biogenesis phosphodiesterase 1)
- VCAM1 (vascular cell adhesion molecule 1)
- WNT2B (Wnt family member 2B)
- ZNF32-AS3 (ZNF32 antisense RNA 3)

Gene set: S117 SOFT TISSUE
